Carbinoxamine H1-Antihistamine Action
Mus musculus, SMPDB, Enrichment Map gene sets

Identifier: SMP0058797
Note: members projected from human orthologs

Genes (8):
Gnb1, Gnaq, Prkcb, Itpr1, Hrh1, Gng2, Nfkb1, Plcb1
